Gene set: Thiopental
Species: Homo sapiens
Database: Harmonizome dataset DrugBank Drug Targets
Description: A barbiturate, the structure of which is that of 2-thiobarbituric acid substituted at C-5 by ethyl and sec-pentyl groups. (Chemical Entities of Biological Interest Ontology, CHEBI_102166)
Link: http://www.drugbank.ca/drugs/DB00599
Set type: drug
Association: protein-drug associations by manual literature curation
Measurement: association by literature curation

Genes (12):
- CHRNA4 (cholinergic receptor nicotinic alpha 4 subunit)
- CHRNA7 (cholinergic receptor nicotinic alpha 7 subunit)
- CYP2E1 (cytochrome P450 family 2 subfamily E member 1)
- FAAH (fatty acid amide hydrolase)
- GABRA1 (gamma-aminobutyric acid type A receptor subunit alpha1)
- GABRA2 (gamma-aminobutyric acid type A receptor subunit alpha2)
- GABRA3 (gamma-aminobutyric acid type A receptor subunit alpha3)
- GABRA4 (gamma-aminobutyric acid type A receptor subunit alpha4)
- GABRA5 (gamma-aminobutyric acid type A receptor subunit alpha5)
- GABRA6 (gamma-aminobutyric acid type A receptor subunit alpha6)
- GRIA2 (glutamate ionotropic receptor AMPA type subunit 2)
- GRIK2 (glutamate ionotropic receptor kainate type subunit 2)
